cardiac muscle thin filament assembly (GO:0071691)
Danio rerio, FishEnrichr library GO Biological Process GeneRIF

Set type: genes linked to the term through PubMed papers that mention both

Genes (9):
- mef2ab (myocyte enhancer factor 2ab)
- mef2ca (myocyte enhancer factor 2ca)
- mef2b (myocyte enhancer factor 2b)
- mef2d (myocyte enhancer factor 2d)
- ttn.2 (titin, tandem duplicate 2)
- naca (nascent polypeptide associated complex subunit alpha)
- mef2cb (myocyte enhancer factor 2cb)
- mef2aa (myocyte enhancer factor 2aa)
- tnnt2a (troponin T type 2a (cardiac))
